Cell type: EMSN_222, allen brain
Species: Homo sapiens
Database: Human Reference Atlas ASCT+B tables
Located in: basal forebrain
Organ: allen brain
References: Siletti, Kimberly et al. 2022. "Transcriptomic diversity of cell types across the adult human brain." bioRxiv. https://doi.org/10.1101/2022.10.12.511898; https://doi.org/10.1101/2022.10.12.511898

Gene markers (3):
GFRA1, PENK, TAC1
